Disease: dementia
Species: Rattus norvegicus
Database: Rat Genome Database disease ontology annotations
Description: A cognitive disorder resulting from a loss of brain function affecting memory, thinking, language, judgement and behavior.
Identifier: DOID:1307
Synonyms: Amentia; amentias; dementias; familial dementia; familial dementias; senile paranoid dementia
Parent terms: is a cognitive disorder; is a Diseases of the Aged
Child terms with annotated genes: deafness-dystonia-optic neuronopathy syndrome (2); MAST syndrome (1); ITM2B-related cerebral amyloid angiopathy 2 (1); hereditary sensory neuropathy type 1E (1); Huntington's disease-like 2 (1); amyotrophic lateral sclerosis-parkinsonism/dementia complex 1 (1); Kohlschutter-Tonz syndrome (1); Alzheimer's disease (469); Creutzfeldt-Jakob disease (27); Lewy body dementia (39); Huntington's disease (146); Gerstmann-Straussler-Scheinker syndrome (1); vascular dementia (68); Frontotemporal Lobar Degeneration (56); AIDS Dementia Complex (11)
Further genes annotated only to more specific terms: 610
Evidence codes: IEP expression pattern; IMP mutant phenotype; ISO sequence orthology; ISS sequence or structural similarity

Genes annotated directly (50):
- Nos2 (nitric oxide synthase 2): ISO PMID:10674474
- Capzb (capping actin protein of muscle Z-line subunit beta): IEP PMID:20545768
- E2f1 (E2F transcription factor 1): ISO PMID:11423103
- mt-Nd4 (NADH dehydrogenase 4, mitochondrial): ISO from ClinVar PMID:28027978
- Vcp (valosin-containing protein): ISO PMID:15034582
- Slc6a3 (solute carrier family 6 member 3): ISO from CTD PMID:18579413
- Ngfr (nerve growth factor receptor): IEP PMID:8232919
- Rps6ka3 (ribosomal protein S6 kinase A3): ISO from ClinVar PMID:25741868
- Atp13a2 (ATPase cation transporting 13A2): ISO from ClinVar PMID:25741868
- Igf1r (insulin-like growth factor 1 receptor): ISO PMID:16983186
- Bcl2 (BCL2, apoptosis regulator): treatment, IEP PMID:21473886
- Psen1 (presenilin 1): ISO from ClinVar PMID:10441572
- Adipoq (adiponectin, C1Q and collagen domain containing): ISO PMID:22213409
- Dnmt1 (DNA methyltransferase 1): ISO from CTD PMID:21532572
- Slc9a8 (solute carrier family 9 member A8): ISO from CTD PMID:19234771
- Apoe (apolipoprotein E): ISO from GAD PMID:15118671
- Drd2 (dopamine receptor D2): IEP PMID:19500946
- Nrg1 (neuregulin 1): treatment, ISO PMID:21473886
- Pon1 (paraoxonase 1): susceptibility, ISO PMID:15016430
- Calhm2 (calcium homeostasis modulator family member 2): ISS from MouseDO
- Bace1 (beta-secretase 1): treatment, IMP PMID:28683457
- Hmgcr (3-hydroxy-3-methylglutaryl-CoA reductase): ISO PMID:17640385
- Npy (neuropeptide Y): ISO PMID:2903567
- Lrp8 (LDL receptor related protein 8): ISO PMID:17614163
- Gbe1 (1,4-alpha-glucan branching enzyme 1): ISO from ClinVar PMID:25741868
- Dnajc5 (DnaJ heat shock protein family (Hsp40) member C5): ISO from ClinVar PMID:25741868
- Grn (granulin precursor): ISO from CTD PMID:17436289 | onset, ISO PMID:21220649
- Bax (BCL2 associated X, apoptosis regulator): treatment, IEP PMID:21473886
- Map1a (microtubule-associated protein 1A): ISO from ClinVar
- Gsr (glutathione-disulfide reductase): ISO PMID:19242659
- Lrpap1 (LDL receptor related protein associated protein 1): susceptibility, ISO PMID:18721259
- Mapt (microtubule-associated protein tau): ISO from ClinVar PMID:10202939; ISO from CTD PMID:11889249 | disease progression, ISO PMID:20930301
- Hgsnat (heparan-alpha-glucosaminide N-acetyltransferase): ISO from ClinVar PMID:25741868
- Ercc4 (ERCC excision repair 4, endonuclease catalytic subunit): ISO from ClinVar PMID:20221251
- Gba1 (glucosylceramidase beta 1): ISO from ClinVar PMID:10079102
- Bche (butyrylcholinesterase): ISO PMID:2953866
- Cp (ceruloplasmin): ISO from CTD PMID:12572680
- Egfr (epidermal growth factor receptor): ISO PMID:2354367
- Trem2 (triggering receptor expressed on myeloid cells 2): ISO from CTD PMID:18546367
- Nus1 (NUS1 dehydrodolichyl diphosphate synthase subunit): ISO from ClinVar PMID:25741868
- Vldlr (very low density lipoprotein receptor): ISO PMID:11342683
- App (amyloid beta precursor protein): ISO from ClinVar PMID:10097173; ISO from CTD PMID:22300406
- Apoa5 (apolipoprotein A5): ISO from ClinVar
- Slc25a24 (solute carrier family 25 member 24): ISO from ClinVar PMID:25741868
- Pla2g7 (phospholipase A2 group VII): ISO PMID:16278861
- Notch4 (notch receptor 4): ISO PMID:21297263
- Cpt2 (carnitine palmitoyltransferase 2): ISO from ClinVar PMID:10090476
- Csf1r (colony stimulating factor 1 receptor): ISO from ClinVar PMID:25741868
- Pcsk1n (proprotein convertase subtilisin/kexin type 1 inhibitor): ISO PMID:14746899
- Tyrobp (transmembrane immune signaling adaptor Tyrobp): ISO from ClinVar PMID:17576681
